# negative regulation of neutrophil differentiation (GO:0045659)

Organism: Homo sapiens
Source: miEAA, GO Annotations indirect mature

microRNAs (3):
hsa-miR-155-5p, hsa-miR-26b-5p, hsa-miR-93-3p
